Organism: Candida tropicalis MYA-3404
Source: Gene Ontology annotations
Aspect: molecular function
Evidence codes: IEA electronic annotation

Genes annotated directly (2):
- IDP2: enables, IEA
- IDP1: enables, IEA

GO term: isocitrate dehydrogenase (NADP+) activity
Catalysis of the reaction: isocitrate + NADP+ = 2-oxoglutarate + CO2 + NADPH.
Identifier: GO:0004450
Synonyms: isocitrate (NADP) dehydrogenase activity; isocitrate (nicotinamide adenine dinucleotide phosphate) dehydrogenase activity; isocitrate dehydrogenase (NADP) activity; isocitrate dehydrogenase (NADP-dependent) activity; isocitrate:NADP+ oxidoreductase (decarboxylating); NADP isocitric dehydrogenase activity
Parent terms: is a isocitrate dehydrogenase [NAD(P)+] activity
